GO term: calcium-dependent protein serine/threonine phosphatase regulator activity
Species: Gallus gallus
Database: Gene Ontology annotations
Description: Binds to and modulates of the activity of the enzyme calcium-dependent protein serine/threonine phosphatase.
Identifier: GO:0008597
Parent terms: is a protein phosphatase regulator activity
Aspect: molecular function
Evidence codes: IBA biological aspect of ancestor

Genes annotated directly (3):
- PPP3R1 (protein phosphatase 3 regulatory subunit B, alpha): enables, IBA
- RCAN1 (regulator of calcineurin 1): enables, IBA
- RCAN3 (RCAN family member 3): enables, IBA
